AMPylase activity
Schizosaccharomyces pombe, Gene Ontology annotations

Catalysis of the reaction: ATP + protein = diphosphate + adenylyl-protein; mediates the addition of an adenylyl (adenosine 5'-monophosphate; AMP group) to L-serine, L-threonine, and L-tyrosine residues in target proteins.

Identifier: GO:0070733
Synonyms: adenosine monophosphate-protein transferase activity
Parent terms: is a adenylyltransferase activity
Aspect: molecular function
Evidence codes: IBA biological aspect of ancestor; IEA electronic annotation; ISO sequence orthology; ISS sequence or structural similarity

Genes annotated directly (1):
- fmp40 (adenylyltransferase): enables, ISS; IBA; IEA; ISO (has input grx1) PMID:30270044; 3 more
